Organism: Bos taurus
Source: Gene Ontology annotations
Aspect: biological process
Evidence codes: IEA electronic annotation

Genes annotated directly (1):
- NEMF (nuclear export mediator factor): involved in, IEA

GO term: CAT tailing
The C-terminal elongation of 60S-anchored stalled nascent polypeptide chains with untemplated alanine and threonine tails (CAT tails). CAT tails participate in the recognition of stalled nascent chains by the ribosome quality control system.
Identifier: GO:0140708
Parent terms: is a cytoplasmic translational elongation; part of rescue of stalled cytosolic ribosome; part of ribosome-associated ubiquitin-dependent protein catabolic process
